# MP_ABNORMAL_BEHAVIORAL_RESPONSE_TO_ANESTHETIC

Organism: Mus musculus
Source: MSigDB 2026.2.Mm, Mammalian Phenotype Ontology

anomaly in the behavioral changes that follow exposure to an anesthetizing agent

Members (12):
- Bloc1s3 (biogenesis of lysosomal organelles complex-1, subunit 3)
- Gabra2 (gamma-aminobutyric acid type A receptor subunit alpha 2)
- Gabrd (gamma-aminobutyric acid (GABA) A receptor, subunit delta)
- Gabre (gamma-aminobutyric acid (GABA) A receptor, subunit epsilon)
- Mto1 (mitochondrial tRNA translation optimization 1)
- Nipbl (NIPBL cohesin loading factor)
- Oprk1 (opioid receptor, kappa 1)
- Oprm1 (opioid receptor, mu 1)
- Pde4d (phosphodiesterase 4D, cAMP specific)
- Por (cytochrome p450 oxidoreductase)
- Scn8a (sodium channel, voltage-gated, type VIII, alpha)
- Unc79 (unc-79 homolog)

Exact source: MP:0009777
